Organism: Rattus norvegicus
Source: Rat Genome Database Pathway Ontology annotations
Evidence codes: ISO sequence orthology

Genes annotated directly (39):
- Atm (ATM serine/threonine kinase): ISO PMID:21533982; ISO PMID:23532176
- Eya1 (EYA transcriptional coactivator and phosphatase 1): ISO PMID:24002223
- Rnf4 (ring finger protein 4): ISO PMID:24002223
- Usp16 (ubiquitin specific peptidase 16): ISO PMID:24002223
- Usp3 (ubiquitin specific peptidase 3): ISO PMID:24002223
- Kdm4a (lysine demethylase 4A): ISO PMID:24002223; ISO PMID:24326623
- Rbbp8 (RB binding protein 8, endonuclease): ISO PMID:24326623
- Rif1 (replication timing regulatory factor 1): ISO PMID:24326623
- Mdc1 (mediator of DNA damage checkpoint 1): ISO PMID:21533982; ISO PMID:24002223
- Kat5 (lysine acetyltransferase 5): ISO PMID:21533982; ISO PMID:23532176
- H2ax (H2A.X variant histone): ISO PMID:21533982; ISO PMID:24002223
- Rnf168 (ring finger protein 168): ISO PMID:21533982; ISO PMID:24326623
- Vcp (valosin-containing protein): ISO PMID:24002223; ISO PMID:24326623
- Rnf40 (ring finger protein 40): ISO PMID:23532176
- Nbn (nibrin): ISO PMID:21533982
- Pias1 (protein inhibitor of activated STAT, 1): ISO PMID:24002223
- Tp53bp1 (tumor protein p53 binding protein 1): ISO PMID:24326623
- Otub1 (OTU deubiquitinase, ubiquitin aldehyde binding 1): ISO PMID:24002223
- Psmd14 (proteasome 26S subunit, non-ATPase 14): ISO PMID:24002223
- Ppp2ca (protein phosphatase 2 catalytic subunit alpha): ISO PMID:21533982; ISO PMID:24002223
- Brca1 (BRCA1, DNA repair associated): ISO PMID:24326623
- Ppm1d (protein phosphatase, Mg2+/Mn2+ dependent, 1D): ISO PMID:21533982; ISO PMID:24002223
- Ppp6c (protein phosphatase 6, catalytic subunit): ISO PMID:24002223
- Rnf8 (ring finger protein 8): ISO PMID:21533982; ISO PMID:24326623
- Eya3 (EYA transcriptional coactivator and phosphatase 3): ISO PMID:24002223
- Ubr5 (ubiquitin protein ligase E3 component n-recognin 5): ISO PMID:24002223
- Trip12 (thyroid hormone receptor interactor 12): ISO PMID:24002223
- Ppp5c (protein phosphatase 5, catalytic subunit): ISO PMID:21533982
- Pias4 (protein inhibitor of activated STAT, 4): ISO PMID:24002223
- L3mbtl1 (L3MBTL histone methyl-lysine binding protein 1): ISO PMID:24002223; ISO PMID:24326623
- Mre11 (MRE11 double strand break repair nuclease): ISO PMID:21533982
- Rnf20 (ring finger protein 20): ISO PMID:23532176
- Brcc3 (BRCA1/BRCA2-containing complex subunit 3): ISO PMID:24002223
- Usp44 (ubiquitin specific peptidase 44): ISO PMID:24002223
- Ube2n (ubiquitin-conjugating enzyme E2N): ISO PMID:21533982; ISO PMID:24326623
- Rad50 (RAD50 double strand break repair protein): ISO PMID:21533982
- Baz1b (bromodomain adjacent to zinc finger domain, 1B): ISO PMID:24002223
- Ppp4c (protein phosphatase 4, catalytic subunit): ISO PMID:24002223
- Pwwp3a (PWWP domain containing 3A, DNA repair factor): ISO PMID:24326623

Pathway: ataxia telangiectasia-mutated (ATM) signaling pathway
The ataxia telangiectasia-mutated (ATM) serine/threonine kinase mediated signaling plays a major role in the response to DNA double strand breaks (DSB). Following lesion sensing by the MRN complex, ATM gets activated. Active ATM phosphorylates itself and targets resulting in triggering of  DNA repair, cell cycle checkpoint and signaling pathways. While ATM signaling is best documented for its role in DSB responses, evidence accumulates that it functions in a range of other, DNA damage unrelated, responses.
Identifier: PW:0001361
Synonyms: ATM signaling pathway
Parent terms: is a serine/threonine-specific kinase mediated signaling pathway; part of DNA damage response pathway
